# RFX2 (regulatory factor X2)

Organism: Homo sapiens
Source: ChEA3 tissue library, breast
Content: genes co-expressed with the factor in samples of this tissue

Co-expressed genes (300):
PRAMEF10 GSTA9P TNNT2 CALCP MTCYBP5 OR13C4 SPATA31D5P RP3-499B10.3 RP11-432M24.4 ACTR3BP4 TUBBP9 GUSBP12 SNRPGP20 ZSCAN4 IGHV3OR16-7 PRAMEF33 NME6 CACNG8 SHROOM4 PLCXD1 RSPH10B2 MTND5P7 RP11-5O23.1 ZNF570 AC110926.4
SEPTIN4 FAM180B COX18 ZGRF1 GLB1L3 C10orf53 CRX AZU1 RP11-804M7.1 STAR DET1 ATP1B4 SPACA3 B3GAT1 SIGLEC8 VWA5B1 CRIPTO3 SPAG11B NRIP2 ZNF431 PIGL FBXO24 MRNIP KCNB1 APOBEC3F
GRK5 OR3A5P CH17-78J1.1 RP11-2I17.1 AC138472.4 RPL7P41 SIRT2 RASA4CP MTND4P5 AC012454.4 BNIP3P37 ERICH6B LL22NC03-30E12.11 AC116050.1 RP11-475I24.7 P2RX7 RP1-276J11.2 SLC2A11 NLRP8 DNM1P34 AC092642.1 ZNF675 CERS5 DRAXINP1 RP11-294O2.1
VWCE AC010886.2 ZNF90P3 ZNF8 SEC14L6 GRK4 NUP58P1 SLAMF6 DNAH10OS MDGA1 NRG4 OTUD6A RETNLB RP11-809N15.3 TRBC2 BMP8A CTD-2375G15.1 ZNF554 TMEM116 AC111200.2 MAST3 RP11-346I3.2 FKBP6 WDR86 SLC35F1
LETMD1 GFRAL CTD-3088G3.8 PCDH11Y FCAR PSPN TCERG1L ZNF568 ZNF677 RP11-359P18.6 HYCC2 CEACAM18 UBOX5 SPIRE2 RP11-51L5.4 EIF4EBP2P2 AKR1C8 ANKRD45 CLN8 RRM2P4 RP11-444E17.6 RILPL2 LRTOMT CD180 RP11-58E21.1
LSP1 LL22NC03-30E12.10 BCLAF3 SV2A SIPA1 MOB2 RSPH10B PPP1R26P2 PLA2G4E OR1D5 AC073387.2 RP11-333E13.4 FAM78B RP1-182O16.2 TCEANC KCNN3 IL38 CTSL3P SLC16A1P1 RP1-95L4.2 NLRP12 BNIP3P28 CTD-2224J9.8 MYH7B CTD-2014B16.1
KRT18P17 IL36RN C19orf44 PRR34 OR4A1P C1orf167 TPO XXBAC-BCX105G6.11 RPL23AP44 TAS2R4 PNLIPRP1 BSNDP1 GRIFIN KIRREL3 TAS2R63P KCNA5 RSPH6A FAM170B KCNJ5 ITFG2 MTG2 AC010492.5 HMGB1P28 CTB-134H23.3 SMG1P7
WT1 THAP12P9 BEST1 CXCL1P1 CTB-23I7.1 IGKV1OR9-2 WHAMM HDAC1P1 RP11-220H4.2 MYT1 IL11RA RP11-454K7.2 GS1-115M3.4 IGLV3-4 RP11-266I3.1 RP11-371E8.2 RP11-863N1.4 COMMD4 TMCO2 HYAL4 ATG16L2 RP11-279O22.1 HSP90AB3P NOS1AP RP11-77H9.1
RP11-75A9.3 LCTL RP11-313I2.7 ROBO2P1 RPL17P49 RP11-570L14.1 SLC22A6 AC006994.3 CCDC33 EIF4EBP2P1 KB-1410C5.1 RP11-49P4.7 RP11-231P20.2 CYCSP12 RP3-495O10.1 CIMIP5 OR5AQ1P NLGN3 RP11-1023L17.2 RP3-497J21.1 RGMA HMGB3P17 OR7E43P TNFSF14 AC007115.3
USP17L24 USP17L25 USP17L26 TMEM151A OR8F1P SHE RP11-267C16.2 UMODL1 RP5-1106E3.1 RP11-305A4.5 CTB-60E11.11 MTND1P28 TATDN3 CH17-8C20.4 RP11-398A8.1 CHST6 GU182353.1 VN2R9P ELMO1 RP11-166J5.1 PRDM11 SS18L2P2 FLACC1 C1QTNF4 MTHFD2P3
RP11-62L10.1 ZNF684 PHB2P1 ZNF556 OPN5 MYADM RP11-15D14.1 OR5BR1P RP11-478C6.2 RP11-135M8__A.1 AC006427.2 EFCAB11 GPR101 KBTBD13 GRXCR2 MMD2 RP1-169P22.2 PPATP2 SPMIP2 RP11-317F20.2 OR7D2 PANK2 AC004840.8 RP11-358N4.6 RP4-735N21.1
ASTN1 RP11-529A4.9 RP11-452D2.2 ZNF646P1 RP11-759A9.2 RP11-448G4.2 RP11-72M10.8 CREG2 RP11-69I13.1 SIAH1 AKAP4 ZNF583 HSD3BP3 ST3GAL2 RP11-63E16.1 SUMO2P4 HSP90AB7P RP11-308D16.2 CFAP221 RP11-1365D11.1 OR13C1P RP11-210L7.1 TRPM1 RP4-738P15.4 PLK3
